biliverdin reductase [NAD(P)H] activity
Rattus norvegicus, Gene Ontology annotations

Catalysis of the reaction: bilirubin IXalpha + NAD(P)+ = biliverdin IXalpha + NAD(P)H + H+.

Identifier: GO:0004074
Synonyms: biliverdin reductase [NAD(P)+] activity
Parent terms: is a oxidoreductase activity, acting on the CH-CH group of donors, NAD or NADP as acceptor
Child terms with annotated genes: biliberdin reductase (NADH) activity (1); biliverdin reductase (NADPH) activity (1)
Aspect: molecular function
Evidence codes: IBA biological aspect of ancestor; IDA direct assay; IEA electronic annotation; ISO sequence orthology; TAS traceable author statement

Genes annotated directly (3):
- Blvrb (biliverdin reductase B): enables, ISO
- ENSRNOG00000064875: enables, IBA
- Blvra (biliverdin reductase A): enables, TAS PMID:1371282; IDA PMID:8020496; IEA; IBA; 1 more
